Organism: Drosophila melanogaster
Source: Gene Ontology annotations
Aspect: molecular function
Evidence codes: ISM sequence model

Genes annotated directly (16):
- mt:tRNA:Asp-GTC (mitochondrial transfer RNA:Aspartic acid-GTC): enables, ISM PMID:18957446
- mt:tRNA:N (mitochondrial asparagine tRNA): enables, ISM PMID:18957446
- tRNA:Asp-GTC-1-1 (transfer RNA:Aspartic acid-GTC 1-1): enables, ISM PMID:26673694
- tRNA:Asp-GTC-1-10 (transfer RNA:Aspartic acid-GTC 1-10): enables, ISM PMID:26673694
- tRNA:Asp-GTC-1-11 (transfer RNA:Aspartic acid-GTC 1-11): enables, ISM PMID:26673694
- tRNA:Asp-GTC-1-12 (transfer RNA:Aspartic acid-GTC 1-12): enables, ISM PMID:26673694
- tRNA:Asp-GTC-1-2 (transfer RNA:Aspartic acid-GTC 1-2): enables, ISM PMID:26673694
- tRNA:Asp-GTC-1-3 (transfer RNA:Aspartic acid-GTC 1-3): enables, ISM PMID:26673694
- tRNA:Asp-GTC-1-4 (transfer RNA:Aspartic acid-GTC 1-4): enables, ISM PMID:26673694
- tRNA:Asp-GTC-1-5 (transfer RNA:Aspartic acid-GTC 1-5): enables, ISM PMID:26673694
- tRNA:Asp-GTC-1-6 (transfer RNA:Aspartic acid-GTC 1-6): enables, ISM PMID:26673694
- tRNA:Asp-GTC-1-7 (transfer RNA:Aspartic acid-GTC 1-7): enables, ISM PMID:26673694
- tRNA:Asp-GTC-1-8 (transfer RNA:Aspartic acid-GTC 1-8): enables, ISM PMID:26673694
- tRNA:Asp-GTC-1-9 (transfer RNA:Aspartic acid-GTC 1-9): enables, ISM PMID:26673694
- tRNA:Asp-GTC-2-1 (transfer RNA:Aspartic acid-GTC 2-1): enables, ISM PMID:26673694
- tRNA:Asp-GTC-3-1 (transfer RNA:Aspartic acid-GTC 3-1): enables, ISM PMID:26673694

GO term: GAC codon-amino acid adaptor activity
A triplet codon-amino acid adaptor activity that recognizes a GAC codon.
Identifier: GO:0033458
Parent terms: is a triplet codon-amino acid adaptor activity
